Erythromycin Action Pathway
Homo sapiens, SMPDB, Enrichment Map gene sets

Identifier: SMP0000250

Genes (1):
- rplS
